# cell cycle: g1/s check point

Organism: Homo sapiens
Source: Harmonizome dataset Biocarta Pathways
Set type: pathway
Association: protein-pathway associations from curated pathways
Measurement: association by literature curation

Genes (26):
- E2F1 (E2F transcription factor 1)
- CCNE1 (cyclin E1)
- TFDP1 (transcription factor Dp-1)
- HDAC1 (histone deacetylase 1)
- CDKN2B (cyclin dependent kinase inhibitor 2B)
- SMAD3 (SMAD family member 3)
- CDK6 (cyclin dependent kinase 6)
- SMAD4 (SMAD family member 4)
- CDK4 (cyclin dependent kinase 4)
- RB1 (RB transcriptional corepressor 1)
- CDK1 (cyclin dependent kinase 1)
- ATR (ATR checkpoint kinase)
- TP53 (tumor protein p53)
- GSK3B (glycogen synthase kinase 3 beta)
- ABL1 (ABL proto-oncogene 1, non-receptor tyrosine kinase)
- ATM (ATM serine/threonine kinase)
- DHFR (dihydrofolate reductase)
- CCND1 (cyclin D1)
- CDC25A (cell division cycle 25A)
- SKP2 (S-phase kinase associated protein 2)
- CDKN2A (cyclin dependent kinase inhibitor 2A)
- CDKN1B (cyclin dependent kinase inhibitor 1B)
- TGFB1 (transforming growth factor beta 1)
- CCNA1 (cyclin A1)
- CDKN1A (cyclin dependent kinase inhibitor 1A)
- CDK2 (cyclin dependent kinase 2)

Link: http://cgap.nci.nih.gov/Pathways/BioCarta/h_g1Pathway
